Transcription factor: TCF7L2 (transcription factor 7 like 2) (part 3 of 6)
Species: Homo sapiens
Database: UniBind robust binding sites
Method: ChIP-seq peaks with a well-placed motif match, within 1000 bases of a transcription start site; from most of the collection's experiments

Genes with a site, most supported first, continued:
SLC15A4, STX2, MMP17, ANKLE2, TPTE2-AS1, GJA3, RNU4-9P, SPATA13, CDK8, RASL11A, ENSG00000247381, CDX2, PAN3, ENSG00000261485, KATNAL1, UBE2L5, TEX26-AS2, HSPH1, BRCA2, ZAR1L, CCDC169, CCDC169-SOHLH2, PROSER1, NHLRC3, MRPS31,
KBTBD6, KBTBD6-DT, NAA16, DGKH, SLC25A30, ENSG00000251015, COG3, LCP1, ESD, CAB39L, SETDB2, EBPL, DLEU2, ENSG00000275559, ENSG00000176124, ENSG00000276089, RNASEH2B, ENSG00000233672, VPS36, ENSG00000290856, MIR548X2, BORA, MZT1, TBC1D4, OBI1,
SPRY2, ENSG00000234267, MBNL2, RAP2A, AL442067.3, PCCA, ENSG00000274605, POGLUT2, ENSG00000229938, IRS2, AL162497.1, COL4A2-AS1, CARS2, ANKRD10, ENSG00000290808, LINC00354, ADPRHL1, PARP2, RPPH1, ENSG00000259060, EGILA, EDDM3A, HNRNPC, METTL3, TRAJ41,
ENSG00000259003, ENSG00000259054, LRP10, ACIN1, C14orf119, HOMEZ, PABPN1, NGDN, ENSG00000259529, CHMP4A, ENSG00000254692, NEDD8, NEDD8-MDP1, LINC01551, AP4S1, STRN3, ENSG00000258474, NKX2-1, ENSG00000253563, PAX9, AL121790.2, FBXO33, LOC105370460, LRFN5, FANCM,
MIS18BP1, LRR1, POLE2, GNG2, PTGER2, ENSG00000289424, AL365295.2, LINC02331, MIR5580, CNIH1, DLGAP5, KTN1-AS1, KTN1, AL161757.2, OTX2, TIMM9, KIAA0586, JKAMP, L3HYPDH, LRRC9, AL133299.1, SIX4, MNAT1, PRKCH-AS1, LINC03033,
LINC01303, SYT16, AL161756.1, ZBTB25, ZBTB1, PLEKHG3, CHURC1-FNTB, CHURC1, ENSG00000276116, ATP6V1D, EIF2S1, AL121820.2, AL133313.1, EXD2, PLEKHD1, SUSD6, TTC9, TTC9-DT, ENSG00000259115, DPF3, DCAF4, ENSG00000133961, RIOX1, MIR4505, VRTN,
AC013451.2, EIF2B2, ENSG00000258740, ESRRB, AC007686.4, ENSG00000289347, TMED8, SAMD15, ALKBH1, SLIRP, STON2, EML5, SERPINA1, ENSG00000289541, GSC, ENSG00000285205, LINC02325, BCL11B, AL160313.1, EVL, BEGAIN, RTL1, SNORD114-28, SNORD114-27, ENSG00000258404,
LINC00239, HSP90AA1, LINC02280, VESTAR, SNRPN, TRPM1, LINC02352, EMC7, PGBD4, LPCAT4, DPH6, DPH6-DT, AC078909.2, THBS1, AC020658.5, AC013356.3, NDUFAF1, TMEM62, TP53BP1, CTDSPL2, ENSG00000259595, B2M, PATL2, BLOC1S6, ENSG00000260170,
AC090527.3, SQOR, DUT, EID1, SECISBP2L, SLC27A2, GABPB1-IT1, RSL24D1, RAB27A, PIGB, PIGBOS1, TEX9, POLR2M, ENSG00000259285, ALDH1A2, ENSG00000278513, ADAM10, AC009654.1, TRIP4, RBPMS2, PIF1, DIS3L, MAP2K5-DT, PIAS1, GLCE,
RPLP1, THSD4, MYO9A, SENP8, HEXA, HEXA-AS1, ENSG00000260729, NEO1, HCN4, NPTN, STRA6, EDC3, PRMT2IP, MAN2C1, ENSG00000260274, AC105137.2, DNAJA4, DNAJA4-DT, PSMA4, ADAMTS7, MORF4L1, TMED3, STARD5, LOC105370921, ISG20,
AC133637.2, LOC105371031, NGRN, ENSG00000275674, LOC105370969, MAN2A2, RCCD1, ENSG00000258384, RGMA, MCTP2, FAM169BP, ENSG00000259424, LUNAR1, ALDH1A3, ENSG00000259236, MIR5587, METRN, MAPK8IP3, AL031710.2, NME3, MRPS34, EME2, NOXO1, TRAF7, SNORD60,
SNHG19, ENSG00000281010, ATP6V0C, ENSG00000259784, SRRM2, SRRM2-AS1, FLYWCH1, KREMEN2, ZSCAN10, ZNF213, ZNF213-AS1, MEFV, TRAP1, LINC01569, TFAP4, GLIS2, ZNF500, HAPSTR1, CIITA, DEXI, GSPT1, MRTFB, MIR193BHG, BMERB1, ENSG00000259929,
ENSG00000260430, ENSG00000280265, THUMPD1, CRYM, POLR3E, CDR2, USP31, COG7, LOC124903667, PLK1, ENSG00000279554, LCMT1, LCMT1-AS1, NSMCE1, NSMCE1-DT, TAOK2, TBC1D10B, PRR14, SRCAP, SRCAP-AS1, CFAP119, ZNF629, ZNF668, ZNF646, RUSF1,
RUSF1-DT, SHCBP1, DNAJA2, CYLD, CYLD-AS1, MIR3181, LINC02168, CHD9, AC007491.1, MT1E, MT1F, HERPUD1, PSME3IP1, ENSG00000260851, PDP2, ENSG00000288854, NOL3, ATP6V0D1, ATP6V0D1-DT, CTCF, LOC100505942, CDH3-AS1, SNTB2, TMED6, ENSG00000259900,
NQO1, NQO1-DT, DDX19B, ENSG00000260537, ENSG00000279123, TAT-AS1, ATXN1L, PSMD7, ZNRF1, TMEM170A, ENSG00000261717, ENSG00000291051, VN2R10P, AC009139.1, KRT8P22, CMIP, MIR7854, ENSG00000279841, HSDL1, DNAAF1, AC025280.2, AC092377.1, GSE1-AS1, CLMB, IRF8,
ENSG00000260944, ENSG00000260795, FBXO31, MAP1LC3B, AC126696.1, ZC3H18, ENSG00000289151, CBFA2T3, URAHP, GLOD4, MRM3, TIMM22, MIR212, PAFAH1B1, ARRB2, CHRNE, RNF167, SLC25A11, PLSCR3, MPDU1, MPDU1-AS1, SAT2, ENSG00000288748, ENSG00000288929, ENSG00000214999,
SNORD118, TMEM107, ENSG00000266824, BORCS6, CFAP52, MIR548H3, TEKT3, SNHG29, ENSG00000277108, AC104024.3, SREBF1, SMCR8, TOP3A, MFAP4, LOC105371574, ULK2, AC015726.2, AC015726.1, SPECC1, DHRS7B, TMEM97, TNFAIP1, IFT20, AC010761.5, FAM222B,
PHF12, TP53I13, AC104564.3, ENSG00000290082, GIT1, SSH2, CPD, ATAD5, RPS17P3, RNF135, AC138207.4, MIR4733HG, COPRS, RHOT1, LNCMB1, NLE1, SLFN12L, SLFN14, PEX12, AC006449.2, ENSG00000244086, LASP1, ENSG00000280177, ERBB2, MSL1,
CASC3, RARA, KRTAP2-3, TBC1D3P7, LINC00974, ODAD4, AC099811.1, STAT5A, COASY, TUBG2, PLEKHH3, EZH1, IFI35, NBR2, MPP3, PYY, NAGS, TMEM101, G6PC3, ATXN7L3, ATXN7L3-AS1, GPATCH8, DBF4B, FMNL1, ENSG00000267121,
GOSR2, ENSG00000261886, ENSG00000262633, EFCAB13, ENSG00000263293, SP2, ENSG00000264920, PNPO, ENSG00000234494, PRR15L, CBX1, HOXB7, HOXB8, ZNF652-AS1, AC006487.2, SLC35B1, AC015795.1, AC027801.1, ITGA3, PICART1, RSAD1, ENSG00000278963, MIR8059, AC091062.1, TOB1,
TOB1-AS1, SPAG9, COIL, MPO, LOC100996660, AC025048.7, USP32, APPBP2, ENSG00000259349, MED13, ENSG00000289293, MARCHF10-AS1, AC005828.4, SMARCD2, TCAM1P, RGS9, HELZ, ENSG00000266473, AC007448.5, SLC16A6, ABCA5, KCNJ2, KCNJ2-AS1, LINC00469, RNA5SP448,
GPRC5C, ATP5PD, KCTD2, JPT1, MIF4GD, SMIM5, AC087749.2, SAP30BP-AS1, UNC13D, RNF157-AS1, FOXJ1, TNRC6C, TMC8, TK1, AFMID, TIMP2, LGALS3BP, CANT1, C1QTNF1-AS1, ENGASE, CCDC40, TBC1D16, ENSG00000290024, RPTOR, ENSG00000289764,
ENSG00000185168, RENO1, FSCN2, NPLOC4, HGS, ARL16, GCGR, AC129510.2, CCDC57, QTGAL, METRNL, ADCYAP1, SMCHD1, LPIN2, MYL12A, AP005329.3, AP005202.1, AP000864.1, ENSG00000263627, VAPA, AC006238.1, AP005271.1, AP006219.3, CHMP1B, AFG3L2,
PSMG2, LDLRAD4, AP005131.2, AC006557.3, ROCK1, MIB1, RMC1, TTC39C, OSBPL1A, SS18, CDH2-AS1, DSC2, AC017100.1, RNF125, ENSG00000263917, RNF138, ZSCAN30, ZNF271P, AC011815.1, LINC01902, SIGLEC15, ARK2N, ARK2C, SMAD2, ZBTB7C,
CXXC1, SMAD4, ENSG00000289868, RAB27B, WDR7, NEDD4L, AC104365.3, RNU6-219P, LOC124900406, RPLP0P12, PMAIP1, CDH20, TNFRSF11A, BCL2, KDSR, KDSR-DT, SERPINB8, LOC105372165, SOCS6, AC015819.2, AC027575.2, ATP9B, CTDP1, CTDP1-DT, SHC2,
CDC34, POLRMT, ENSG00000267530, LOC101928450, ABCA7, NDUFS7, RPS15, PLK5, AC027307.1, AC005256.1, SLC39A3, ENSG00000267001, GNA15-DT, NCLN, CELF5, HDGFL2, AC011498.1, TIPE1, MYDGF, PLIN3, NRTN, SLC25A23, TRIP10, AC022146.2, ZNF562,
CDC37, MIR1181, TMED1, C19orf38, CARM1, LDLR, ZNF440, DHPS, ENSG00000285589, JUNB, RTBDN, GCDH, SYCE2, MIR5695, CALR, STX10, IER2, ENSG00000266913, DDX39A, PKN1, AC005785.1, CYP4F12, RAB8A, SLC35E1, LOC105372295,
BABAM1, ENSG00000269307, MRPL34, DDA1, CCDC124, GDF15, MIR3189, ELL, UPF1, GATAD2A, PBX4, ZNF276-AS1, LINC00662, LINC02987, POP4, UBA2, LOC124904695, HAUS5, HAUS5-DT, LIN37, TEX14BP, SDHAF1, SYNE4, ZNF146, ZNF565,
ZNF850, ZNF850-DT, ZNF570, ZNF569, ZNF573, ENSG00000267422, TSLIG3C, MAP4K1, EIF3K, ACTN4, FBXO17, AC011455.6, FBXO27, EID2B, AC011500.3, PSMC4, CCNP, SHKBP1, RAB4B, ENSG00000171570, AXL, DMAC2, PCAT19, AC243967.3, CIC,
TMEM145, XRCC1, PINLYP, L34079.3, ZNF230, ZNF230-DT, IGSF23, CLASRP, BLOC1S3, POLR1G, RTN2, PPM1N, SYMPK, IRF2BP1, IGFL2, CALM3, PPP5D1P, DACT3-AS1, PRKD2, CYTH2, LOC105372430, LMTK3, PPP1R15A, CGB2, PIH1D1,
ALDH16A1, FLT3LG, ENSG00000273189, RPS11, IL4I1, ATF5, MYH14, KCNC3, KLK6, CTU1, ENSG00000269403, ZNF577, ZNF649-AS1, ZNF836, ENSG00000267827, AC010320.1, ZNF808, ZNF600, ZNF160, MYADM, PPP1R12C, AC010327.8, DNAAF3, LOC124904795, ISOC2,
C19orf85, ZNF579, ZNF524, FIZ1, ZNF865, ZNF581, ZNF444, ZNF547, TRAPPC2B, ENSG00000268133, ZNF416, ZNF552, ZNF606, ZNF606-AS1, ZNF544, ENSG00000283515, CHMP2A, UBE2M, ENSG00000267858, FAM110C, LOC105373346, ADI1, LOC124907725, RPS7, LOC124907726,
ALLC, LOC112268411, ENSG00000236790, ASAP2, LOC101929691, ODC1, ENSG00000257135, ATP6V1C2, TRIB2, TTC32, ENSG00000271991, HS1BP3-IT1, UBXN2A, FAM228B, TP53I3, PFN4, ENSG00000276087, ITSN2, KIF3C, CIB4, SLC35F6, CENPA, PPM1G, IFT172, LINC01460,
FOSL2, MEMO1, STRN, HEATR5B, GPATCH11, PRKD3, LINC03063, CDC42EP3, ENSG00000271443, MAP4K3, MAP4K3-DT, ENSG00000276048, PRKCE, TTC7A, MSH2, MSH6, FBXO11, LOC100506235, ERLEC1, ENSG00000115239, VRK2, AC068193.1, USP34, USP34-DT, LOC107985767,
ENSG00000289855, SERTAD2, AC007880.1, SPRED2, PPP3R1, PPP3R1-AS1, ANTXR1, GFPT1, NFU1, ANXA4, GMCL1, C2orf42, SNRPG, ANKRD53, EGR4, STAMBP, TET3, AC073263.2, INO80B, INO80B-WBP1, HK2, LINC01293, MRPL19, LRRTM4-AS1, AC106874.1,
TMSB10, AC022210.2, GGCX, VAMP8, TMEM150A, KDM3A, EIF2AK3, EIF2AK3-DT, CYP4F32P, FAM95A, ENSG00000287362, ZNF514, ZNF2, ENSG00000289685, SNRNP200, NEURL3, LOC105373496, UNC50, COA5, IL18RAP, POU3F3, TSLIG2, ENSG00000272994, GCC2, MTLN,
MIR4435-2, TMEM87B, ZC3H6, TTL, ACTR3, ACTR3-AS1, ENSG00000226856, GLI2, ENSG00000288524, LIMS2, ZFP91P1, ENSG00000284659, LINC03124, GPR39, RAB3GAP1, MCM6, DARS1, CXCR4, AC009951.5, ENSG00000229143, EPC2, RNU6-601P, LOC105373682, STAM2, AC079790.2,
AC012066.2, ARL6IP6, PRPF40A, MARCHF7, AC009961.1, RBMS1, MIR4785, ENSG00000224467, DPP4, IFIH1, SCN3A, SPC25, KLHL41, SSB, GAD1, DCAF17, METTL8, ENSG00000288958, DLX1, PDK1, ENSG00000225205, RAPGEF4, ENSG00000279884, HOXD8, ENSG00000237380,
IFT70B, FKBP7, PLEKHA3, ENSG00000237298, UBE2E3, ITPRID2, ENSG00000260742, CALCRL, MIR1245A, MIR1245B, SLC40A1, OSGEPL1, OSGEPL1-AS1, NABP1, STK17B, ANKRD44, ENSG00000225979, HSPD1, PLCL1, SATB2, FTCDNL1, MPP4, ENSG00000289026, AC069148.1, FZD7,
KIAA2012, AC079354.3, NBEAL1, ABI2, RAPH1, INO80D, CMKLR2, FASTKD2, MDH1B, ENSG00000289002, SPAG16, ENSG00000196096, ABCA12, IGFBP5, CTDSP1, AC021016.3, CYP27A1, DNAJB2, DNPEP-AS1, AC009955.2, LOC105373888, ACSL3, AC062015.1, MIR5702, IRS1,
AC010735.2, RHBDD1, ENSG00000290086, MFF, MFF-DT, TRIP12, FBXO36, LINC00471, PTMA, COPS7B, PDE6D, ATG16L1, AC097713.3, ARL4C, RAB17, RAB17-DT, LRRFIP1, HES6, GPC1, DEFB129, NRSN2-AS1, SIRPG-AS1, ENSG00000234282, ENSG00000289955, ZNF343,
ENSG00000256566, PTPRA, UBOX5, FASTKD5, SPEF1, LINC01730, RPL21P2, RPS4XP2, RASSF2, PCNA, CDS2, FERMT1, MKKS, SLX4IP, JAG1, ENSG00000230990, ZNF133, SEC23B, NAA20, CFAP61, CRNKL1, NKX2-2, THBD, NANP, ZNF337-AS1,
HM13-AS1, XKR7, CDK5RAP1, ENSG00000288878, E2F1, ZNF341, LOC124904890, TP53INP2, TRPC4AP, PROCR, ENSG00000279253, AAR2, TTI1, RPRD1B, ENSG00000199691, MIR3646, CCN5, DBNDD2, PLTP, ELMO2, AL031666.3, RNU6-563P, STAU1, DDX27, SNAI1,
DPM1, MOCS3, NFATC2, ENSG00000287886, CASS4, LINC01716, STX16, ATP5F1E, ENSG00000289837, AL389889.2, FAM217B, CABLES2, RTEL1, TPD52L2, ENSG00000290226, HSPA13, LOC105372738, AP001172.2, LINC01684, APP, ADAMTS1, AF124730.1, TIAM1, TIAM1-AS1, PAXBP1,
EPCIP-AS1, TMEM50B, ENSG00000237945, RCAN1, ENSG00000288711, ENSG00000234703, ENSG00000289221, VPS26C, AP001412.1, ETS2, RIPK4, ENSG00000289513, UBASH3A, PDXK, AATBC, PCBP3, COMT, TRMT2A, RANBP1, YPEL1, RSPH14, RAB36, MIF, HPS4, LINC01638,
MN1, CCDC117, AP1B1, ENSG00000290778, THOC5, LIF-AS1, LIF, LIF-AS2, DUSP18, OSBP2, MORC2-AS1, PISD, YWHAH-AS1, MB, TXN2, MPST, TST, CARD10, PICK1, CSNK1E, DDX17, CBY1, FAM227A, SUN2, RPL3,
SNORD43, TNRC6B, ENSG00000261202, MIR4766, SNU13, C22orf46P, CENPM, SCUBE1-AS1, KIAA0930, WNT7B, LOC124905134, ENSG00000182257, ENSG00000241990, AL121672.3, HDAC10, LRRN1, AC023483.1, MIR4790, GRM7, LMCD1, ENSG00000227110, SETD5, IL17RE, SEC13, TAMM41,
TIMP4, CHCHD4, TMEM43, AC090948.2, RFTN1, TBC1D5, LOC105376975, ENSG00000228956, RARB, KLHL25P1, STT3B, ENSG00000288926, CMTM8, AC097639.1, CMTM6, GLB1, TMPPE, CRTAP, FBXL2, LOC124909362, UBP1, GOLGA4, GOLGA4-AS1, ITGA9-AS1, PLCD1,
MYD88, OXSR1, WDR48, SCN11A, GORASP1, TTC21A, SLC25A38, AC104850.2, ENSG00000223797, CTNNB1, TRAK1, SS18L2, ENSG00000289558, HIGD1A, ENSG00000280571, GASK1A, C3orf86P, ZNF852, ENSG00000186448, ENSG00000233509, KIAA1143, KIF15, ENSG00000232455, SACM1L, ENSG00000230530,
FYCO1, ENSG00000288717, CCR3, CCRL2, CCR5AS, ENSG00000288718, DHX30, SHISA5, SLC26A6, HYAL3, NAA80, HYAL2, CISH, MAPKAPK3, ABHD14B, ACY1, GLT8D1, CACNA1D, ACTR8, SELENOK, ENSG00000289063, ACOX2, PTPRG-AS1, SCAANT1, EIF4E3,
LINC00877, CADM2, ZNF654, LOC128031834, STX19, ARL6, ENSG00000285635, TBC1D23, AC129803.1, TFG, TRMT10C, RPL24, ENSG00000244119, ENSG00000244561, DIMT1P1, C3orf52, SLC9C1, LINC02044, BOC, ENSG00000239453, ATP6V1A, AC108693.2, QTRT2, CCDC191, AC093010.2,
AC092468.1, TMEM39A, COX17, LRRC58, BTNL12P, RABL3, GTF2E1, GOLGB1, ENSG00000288868, EAF2, IQCB1, ILDR1, CSTA, HSPBAP1, SEMA5B, ADCY5, KALRN, SLC12A8, SLC41A3, TPRA1, MCM2, ABTB1, RUVBL1, GATA2, CNBP,
LOC105374101, NUDT16L2P, NUDT16-DT, CPNE4, ENSG00000214289, STAG1, STAG1-DT, SLC35G2, RBP1, CLSTN2, TFDP2, SERP1, EIF2A, ERICH6, ERICH6-AS1, LOC101928105, MED12L, P2RY13, GPR149, GMPS, ENSG00000240875, LEKR1, LINC00880, GFM1, IQCJ-SCHIP1,
KPNA4, KRT8P12, LOC124900554, SPTSSB, SLITRK3, WDR49, SERPINI1, LRRC77P, ENSG00000241383, MECOM, TERC, Telomerase-vert, SKIL, FNDC3B, ECT2, NLGN1, NAALADL2, LOC124900562, LINC02015, AC007953.1, LOC105374235, ZMAT3, NDUFB5, MRPL47, ENSG00000288698,
USP13, AC084211.1, RPL7L1P8, KLHL24, ABCC5, EIF2B5, ENSG00000272721, DVL3, VPS8, TMEM41A, TMEM41A-DT, MIR548AQ, IGF2BP2, ETV5, ENSG00000197099, CLDN1, OPA1, EEF1A1P23, LINC02026, HES1, ENSG00000289385, FAM43A, PPP1R2, AC069213.1, TNK2,
RNU7-18P, SENP5, ENSG00000289446, DLG1-AS1, DRC9, RNU6-821P, ENSG00000251535, AC079140.6, PCGF3-AS1, FGFRL1, UVSSA, TACC3, TMEM129, RNF4, ADD1, LYAR, ZBTB49, EVC2, JAKMIP1-DT, MRFAP1, BLOC1S4, TADA2B, AFAP1, ACOX3, TRMT44,
CPEB2, LCORL, KCNIP4, ARAP2-AS1, TLR6, TMEM156, RFC1, RHOH, LINC00682, ENSG00000260519, NFXL1, FRYL, LRRC66, EXOC1, EXOC1-AS1, REST, AC105390.1, EPHA5, EPHA5-AS1, YTHDC1, RNU6-784P, RASSF6, CXCL2, ENSG00000289241, G3BP2,
SOWAHB, SEPTIN11, ENSG00000289586, CCNG2, CNOT6L, CFAP299, PRKG2-AS1, HNRNPDL, ENOPH1, SEC31A, AC104063.1, MAPK10, C4orf36, ENSG00000249262, RPL31P24, PYURF, PIGY, PIGY-DT, HERC3, SMARCAD1, SMARCAD1-DT, TSPAN5, MTTP, TRMT10A, DAPP1,
PPP3CA, PPP3CA-DT, SLC9B1, ELOVL6, ENSG00000288913, PITX2, ENSG00000249519, ENSG00000243280, AP1AR, ENSG00000260526, ZGRF1, LARP7, ARSJ, UGT8, METTL14, SEC24D, AFG2A, NUDT6, ENSG00000289869, LARP1B, LINC02615, ENSG00000280711, AC018680.1, ENSG00000250341, PCDH18,
NOCT, ENSG00000201533, SCOC, ENSG00000196951, IL15, SMARCA5, ENSG00000245112, LSM6, AC097372.1, PRMT9, ENSG00000251249, FHDC1, ENSG00000287642, TLR2, PDGFC, ENSG00000287226, C4orf46, TMA16, AADAT, GALNT7, SAP30-DT, HPGD, ENSG00000251584, SPCS3, SPCS3-AS1,
ENSG00000289149, ENSG00000177822, AC108142.1, ING2, ING2-DT, AC084871.1, MIR3945HG, SLC25A4, FAM149A, ENSG00000249742, ENSG00000248925, PDCD6, PDCD6-AHRR, ENSG00000279908, ENSG00000271119, ENSG00000291055, LOC124901165, AC126768.3, LINC02236, MTRR, FASTKD3, CMBL, ROPN1L, ENSG00000250600, TRIO,
ENSG00000286970, ENSG00000250247, BASP1, BASP1-AS1, CDH10, LOC100533667, LOC100420990, GOLPH3, ENSG00000272086, AMACR, ENSG00000289791, RAI14, SPEF2, SLC1A3, LIFR, LIFR-AS1, MIR3650, RICTOR, ENSG00000289196, DAB2, ENSG00000289699, OXCT1, ENSG00000248668, SELENOP, ENSG00000251131,
ENSG00000177738, NNT, FGF10, MRPS30, MRPS30-DT, ENSG00000250961, DIMT1, SHISAL2B, ENSG00000248884, CDK7, MRPS27, FCHO2, ENSG00000272081, ENC1, AC116337.4, GCNT4, CERT1, POLK, IQGAP2, ZBED3, ZBED3-AS1, PDE8B, TBCA, AC108482.2, JMY,
ATG10, RPS23, VCAN, COX7C, MEF2C-AS1, MBLAC2, NR2F1-AS1, PCSK1, LIX1, PAM, PDZPH1P, EFNA5, SLC25A46, STARD4, STARD4-AS1, EPB41L4A-DT, TRIM36, CCDC112, TMED7, TMED7-TICAM2, DMXL1, ENSG00000249494, TNFAIP8, AC025465.3, LINC02240,
LOC105379158, ENSG00000248752, MARCHF3, SLC12A2, SLC12A2-DT, ENSG00000290020, CDC42SE2, RAPGEF6, RAD50, ENSG00000230612, ZCCHC10, ENSG00000287054, VDAC1, AC008608.2, PPP2CA, MIR3661, ENSG00000270177, ENSG00000272772, CDKL3, SAR1B, DDX46, MACROH2A1, AC026691.1, HNRNPA0, KDM3B,
SNORA74D, SPATA24, STING1, UBE2D2, CXXC5, PSD2-AS1, PFDN1, ANKHD1, ANKHD1-DT, ANKHD1-EIF4EBP3, EIF4EBP3, TMCO6, HARS2, HARS1, ZMAT2, PCDHAC2, AC010223.1, DIAPH1, DELE1, LINC01844, NR3C1, YIPF5, KCTD16, DPYSL3, SPINK13,
ADRB2, ABLIM3, GRPEL2, ENSG00000285736, ENSG00000241907, TCOF1, SYNPO, G3BP1, LOC100652758, ATOX1, GALNT10, SAP30L, LARP1, HAVCR2, CYFIP2, ENSG00000253653, THG1L, LSM11, AC091820.2, ENSG00000248222, ENSG00000279752, NPM1, MIR3912, FBXW11, ENSG00000288799,
UBTD2, LOC105377727, CREBRF, CPLX2, NOP16, HIGD2A, MXD3, LMAN2, ENSG00000279821, TMED9, CANX, HMGB3P22, CNOT6, MGAT1, ZFP62, LINC01962, EXOC2, ENSG00000271727, LINC01600, LINC02521, SERPINB6, PSMG4, PXDC1, ECI2, ECI2-DT,
AL136309.4, ENSG00000260239, NRN1, AL031123.5, ENSG00000285219, TFAP2A, PAK1IP1, C6orf52, HIVEP1, AL008729.2, GFOD1, NOL7, ENSG00000261071, CD83, LINC01108, ENSG00000218976, TDP2, ACOT13, H4C1, H4C2, H3C2, ENSG00000291336, H1-4, ENSG00000283064, H4C4,
H3C9P, LOC105374988, LINC00240, ENSG00000287966, H4C9, ENSG00000290032, LINC01012, H3C10, H4C11, H3C12, ZNF165, AL121944.1, ENSG00000176933, ZSCAN26, ENSG00000276302, ENSG00000289467, ENSG00000290051, ZKSCAN3, ENSG00000286819, Z98745.2, ENSG00000204709, POLR1H, POLR1HASP, ENSG00000278773, ENSG00000288805,
MRPS18B, PPP1R10, DHX16, MDC1, TUBB, IER3, DDR1, PRRC2A, ENSG00000289375, APOM, BAG6, CLIC1, MSH5, MSH5-SAPCD1, ENSG00000289637, SNORD48, SNHG32, ZBTB12, CFB, PPT2, PPT2-EGFL8, LOC100507547, ENSG00000285085, PSMB9, TAP1,
ZBTB22, KIFC1, LEMD2, GRM4, HMGA1, ENSG00000288879, TEAD3, ENSG00000288747, STK38, SRSF3, CDKN1A, PI16, TBC1D22B, TMEM217, TMEM217B, CCDC167, TUBBP9, LINC01276, PGC, ENSG00000124593, FRS3, PRICKLE4, MRPS10, RPL7L1, PEX39,
PEX6, CUL7, CRIP3, POLR1C, LRRC73, GTPBP2, MRPS18A, VEGFA, LINC03040, TRAM2, TRAM2-AS1, GSTA4, RN7SK, BMP5, KHDC1, RPS6P8, DDX43, OOEP, MTO1, COL12A1, CDC50A, TMEM30A-DT, MYO6, LINC02542, DOP1A,
NT5E, ENSG00000213204, CFAP206, ORC3, RARS2, RNGTT, ENSG00000280277, ENSG00000289931, PNRC1-DT, LYRM2, GPR63, POU3F2, CCNC, PREP, ENSG00000286084, ATG5, CD24, PDSS2, SOBP, SESN1, CEP57L1, WASF1, AMD1, SLC16A10, FYN,
FYN-DT, LINC02534, TSPYL4, TSPYL1, CALHM4, RWDD1, ENSG00000289304, KPNA5, GOPC, ENSG00000219784, ENSG00000218180, SERINC1, ENSG00000279114, LOC124901391, SMPDL3A, CLVS2, AL591428.1, HEY2, NCOA7, LAMA2, ENSG00000226149, L3MBTL3, SAMD3, EPB41L2, ENPP3,
STX7, AL355881.1, ENSG00000236703, ENSG00000216519, IL20RA, OLIG3, ENSG00000220412, NHSL1, LOC124900217, VTA1, NMBR, LTV1, FBXO30, EPM2A-DT, SHPRH, RAB32, STXBP5-AS1, LUADT1, LOC124901426, TAB2, RAET1E, ULBP1, PLEKHG1, MTHFD1L, HSPA8P15,
RNU6-813P, FBXO5, AL080276.2, CNKSR3, LOC101928868, ENSG00000288520, ENSG00000275419, SCAF8, ZDHHC14, EZR, RSPH3, TAGAP-AS1, MRPL18, TCP1, LOC102724087, PACRG, HPAT5, AL611929.1, BX322234.2, PHF10, AL354892.1, ERMARD, DYNLT2, LINC00574, FAM120B,
LINC03014, LINC03015, ADAP1, GPR146, GPER1, AC092428.1, LINC02983, ENSG00000273084, AC006483.2, FSCN1, KDELR2, GRID2IP, AC011891.2, SNORA63, HDAC9, MIR1302-6, FERD3L, DNAH11, RAPGEF5, SNHG26, NUP42, GPNMB, TRA2A, CYCS, ENSG00000290106,
CBX3, HOXA6, ENSG00000276496, PRR15, FKBP14, NOD1, GARS1, MATCAP2, EPDR1, TRGJP1, YAE1-DT, YAE1, RALA, AC004837.4, LOC100422519, ENSG00000233225, STK17A, POLM, H2AZ2-DT, PURB, AC004854.2, LINC03211, TNS3, HUS1, ENSG00000285536,
GRB10, LANCL2, RABGEF1, AC027644.3, SBDS, GTF2I, HSPB1, RSBN1L, APTR, MAGI2, AC005008.2, CROT, TP53TG1, ENSG00000273623, ENSG00000276185, RUNDC3B, CFAP69, ENSG00000289836, CDK14, CYP51A1, CYP51A1-AS1, COL1A2-AS1, CASD1, SGCE, PEG10,
DLX5, SDHAF3, PTCD1, CPSF4, ZBED8L, SERPINE1, AP1S1, FIS1, CUX1, RNU6-1136P, ENSG00000224415, PSMC2, ENSG00000235354, KMT2E, ENSG00000239569, EFCAB10, LINC02577, MIR3666, LINC01392, CAV1, ST7-OT4, ST7-AS1, ENSG00000273596, ENSG00000288635, CTTNBP2,
TSPAN12, ING3, WNT16, ENSG00000213310, FEZF1-AS1, AC004594.1, LOC105375483, RBM28, RNU7-27P, HILPDA, HILPDA-AS1, ENSG00000273184, RNA5SP242, RNA5SP243, TNPO3, TPI1P2, KLHDC10, CPA4, LINC00513, CALD1, STRA8, CNOT4, CREB3L2-AS1, TBXAS1, KDM7A,
ADCK2, DENND11, SSBP1, WEE2-AS1, TRBV6-8, TAS2R40, AC073342.2, CASP2, ENSG00000231840, TCAF1, OR2A15P, ENSG00000286171, AC073140.2, RNY1, GHET1, ZNF398, ABCF2, ABCF2-H2BK1, RHEB, ENSG00000290095, ENSG00000214106, INSIG1, INSIG1-DT, ENSG00000280266, ENSG00000288985,
AC100810.3, MCPH1, MCPH1-DT, MSRA, ENSG00000260093, AC034111.2, DEFB135, ZDHHC2, MTUS1, PCM1, REEP4, AC105046.2, TNFRSF10D, LOXL2, DOCK5, ENSG00000287185, BNIP3L, SCARA3, PBK, LOC100130612, ZNF395, LOC128092250, POFUT3, AC124067.2, LINC01605,
ENSG00000271938, DKK4, AC090739.1, CHRNA6, RGS20, MRPL15, RNU6ATAC32P, LINC00968, NSMAF, CA8, ENSG00000251396, AC068389.2, ENSG00000285971, MTFR1, ENSG00000272192, CSPP1, COPS5, ENSG00000247570, ENSG00000253173, TRPA1, KCNB2, TERF1, RDH10, RPL7, AC103952.1,
LINC01111, PKIA, TPD52, AC009812.1, PAG1, FABP5, ENSG00000254027, E2F5, ENSG00000260493, RBIS, CA13, ENSG00000258256, AC037450.1, OSGIN2, ENSG00000254182, LOC105375635, CIBAR1, CIBAR1-DT, CCNE2, PTDSS1, TSPYL5, RPL30, ENSG00000288752, NIPAL2, AC016877.3,
OSR2, SPAG1, RNF19A, ENSG00000253395, ZNF706, AP001208.1, ENSG00000253991, NCALD, LOC101927245, AC025370.1, ENSG00000251003, OXR1, EIF3E, NUDCD1, ENY2, AC055788.1, CCN3, DEPTOR, ENSG00000245330, MTBP, MRPL13, HAS2, ZNF572, RN7SL329P, TRIB1,
LINC02964, RNU6-869P, LOC105375754, CASC11, ENSG00000278324, MIR1205, KCNQ3, AGO2, ASTILCS, PARP10, OPLAH, EXOSC4, AC109322.1, MIR6847, ENSG00000290230, DGAT1, GPT, SLC33A2, AF186192.3, ZNF34, ZNF16, RPL12P25, AL137071.1, LINC02851, MPDZ,
AL162386.2, NFIB, AL137017.1, CER1, ADAMTSL1, FOCAD, FOCAD-AS1, AL353732.1, MTAP, ENSG00000264545, CDKN2B, NDUFB6, SPINK4, NOL6, UBAP2, ENSG00000288949, RPP25L, GALT, ENSG00000258728, MIR6853, GBA2, RGP1, HRCT1, RECK, CLTA,
ZCCHC7, LOC105376034, ZBTB5, ENSG00000255872, APBA1, AL162412.1, ENSG00000289163, C9orf85, ZFAND5, ENSG00000288865, CYP1D1P, C9orf40, PSAT1, TLE4, TLE1, TLE1-DT, GAS1, GAS1RR, ENSG00000288968, LINC01508, PAICSP2, ENSG00000290644, ZNF484, FAM120A, FAM120AOS,
MIR3074, MIR24-1, ENSG00000158169, ERCC6L2-AS1, ERCC6L2, SLC35D2, ZNF367, TRIM14, AL359710.1, MSANTD3, ZNF189, MRPL50, AL359182.1, FSD1L, ENSG00000226825, ELP1, ABITRAM, EPB41L4B, SVEP1, LPAR1, ENSG00000259953, POLE3, C9orf43, RGS3, TMEM268,
TEX48, CDK5RAP2, C5, AL359636.1, AL359636.2, RABGAP1, ENSG00000286718, NEK6, MIR181A2HG, NR6A1, RPL35, ARPC5L, RN7SL30P, ENSG00000229582, AL356309.1, SH2D3C, PIP5KL1, ODF2, DYNC2I2, SET, DOLPP1, AL592211.2, ENSG00000204055, LINC01503, UBE2V1P4,
AL136141.1, GPR107, ENSG00000289226, ABL1, FAM78A, RAPGEF1, MED27, TSC1, GFI1B, ADAMTSL2, AL669970.2, OLFM1, GPSM1, DKFZP434A062, SEC16A, SNORA17A, ENSG00000281808, TMEM141, ENSG00000272896, RABL6, EDF1, CLIC3, SAPCD2, TUBB4B, MT-CYB,
MT-TE, MT-TT, MT-TP, PPP2R3B, AL732314.6, SLC25A6, ARSL, CLCN4, RNU6-800P, RAB9A, GEMIN8, ASB9, CA5BP1, SYAP1, AL807740.1, ACOT9, MIR3915, LINC03053, BCOR, LINC03099, CHST7, SLC9A7, ENSG00000288759, UBA1, ARAF,
EBP, ENSG00000286268, RBM3, AC115618.1, HDAC6, PQBP1, TIMM17B, GPKOW, MAGIX, PPP1R3F, FAM156A, ENSG00000227329, HSD17B10, RRAGB, LINC01278, MSN, PIN4, RPS4X, COX7B, TBX22, BRWD3, LOC124905202, CHM, DIAPH2-AS1, TSPAN6,
SRPX2, TRMT2B, CENPI, GLA, HNRNPH2, ARMCX5, ARMCX5-GPRASP2, ESX1, MORC4, COL4A5, NXT2, ACSL4, ENSG00000289365, ALG13, LHFPL1, AMOT, LOC124900490, PLS3, PLS3-AS1, DANT2, PGRMC1, SLC25A5, SLC25A5-AS1, UBE2A, ENSG00000101883
